cystathionine gamma-synthase activity
Pseudomonas aeruginosa PAO1, Gene Ontology annotations

Catalysis of the reaction: L-cysteine + O-succinyl-L-homoserine = H+ + L,L-cystathionine + succinate.

Identifier: GO:0003962
Synonyms: CTT gamma synthase activity; cystathionine g-synthase activity; cystathionine gamma synthase activity; O-succinyl-L-homoserine (thiol)-lyase activity; O-succinyl-L-homoserine succinate-lyase activity
Parent terms: is a transferase activity, transferring alkyl or aryl (other than methyl) groups
Aspect: molecular function
Evidence codes: IBA biological aspect of ancestor

Genes annotated directly (1):
- PA0400 (cystathionine gamma-lyase): enables, IBA
